bone trabecula formation
Homo sapiens, miEAA, miRPathDB GO Biological process mature

microRNAs (5):
- hsa-miR-143-3p
- hsa-miR-27a-5p
- hsa-miR-29b-3p
- hsa-miR-29c-3p
- hsa-miR-6740-5p
